# auxotrophy (choline)

Organism: Saccharomyces cerevisiae S288C
Source: Saccharomyces Genome Database phenotype annotations

Genes whose perturbation gives this phenotype (2):
- CHO1 (CDP-diacylglycerol-serine O-phosphatidyltransferase): null, classical genetics PMID:2854123; unspecified, classical genetics PMID:6988386
- CHO2 (phosphatidylethanolamine N-methyltransferase): unspecified, classical genetics PMID:18458075

Parent terms: is a auxotrophy
